Organism: Mus musculus
Source: Enrichr library MGI Mammalian Phenotype 2017
Set type: genes associated with a phenotype

Genes (11):
- Alpk3 (alpha-kinase 3)
- Ap4e1 (adaptor-related protein complex AP-4, epsilon 1)
- Des (desmin)
- Dmd (dystrophin, muscular dystrophy)
- Dnase1l2 (deoxyribonuclease 1-like 2)
- Gipc1 (GIPC PDZ domain containing family, member 1)
- Mcu (mitochondrial calcium uniporter)
- Mybpc3 (myosin binding protein C, cardiac)
- Nkx2-5 (NK2 homeobox 5)
- Ptpn11 (protein tyrosine phosphatase, non-receptor type 11)
- Rbm20 (RNA binding motif protein 20)

Set: MP:0011952 decreased cardiac stroke volume
